Organism: Candida tropicalis MYA-3404
Source: Gene Ontology annotations
Aspect: molecular function
Evidence codes: IEA electronic annotation

Genes annotated directly (1):
- PRO3: enables, IEA

GO term: pyrroline-5-carboxylate reductase activity
Catalysis of the reaction: L-proline + NADP+ = 1-pyrroline-5-carboxylate + NADPH + H+.
Identifier: GO:0004735
Parent terms: is a oxidoreductase activity, acting on the CH-NH group of donors, NAD or NADP as acceptor
